Organism: Mus musculus
Source: Gene Ontology annotations
Aspect: biological process
Evidence codes: IBA biological aspect of ancestor; IMP mutant phenotype; TAS traceable author statement

Genes annotated directly (5):
- Ndc80: acts upstream of or within, IMP PMID:23541922
- Nuf2: involved in, IBA
- Cenph (centromere protein H): involved in, TAS PMID:10488063
- Smc2 (structural maintenance of chromosomes 2): acts upstream of or within, IMP (occurs in oocyte) PMID:21795393
- Smc4 (structural maintenance of chromosomes 4): acts upstream of or within, IMP (occurs in oocyte) PMID:21795393

Further genes annotated to more specific terms (24):
- Cenpx (centromere protein X)
- Mis18a
- Pogz (pogo transposable element with ZNF domain)
- Cenpn (centromere protein N)
- Cenpv (centromere protein V)
- Hjurp (Holliday junction recognition protein)
- Mis12
- Nasp (nuclear autoantigenic sperm protein (histone-binding))
- H3f3c (H3 histone, family 3C)
- Cenpk (centromere protein K)
- Cenpt (centromere protein T)
- Mis18bp1 (MIS18 binding protein 1)
- Dlgap5 (DLG associated protein 5)
- Kntc1
- Cenpw (centromere protein W)
- Cenpc1 (centromere protein C1)
- Itgb3bp (integrin beta 3 binding protein (beta3-endonexin))
- Sugt1 (SGT1, suppressor of G2 allele of SKP1 (S. cerevisiae))
- Oip5 (Opa interacting protein 5)
- Cenpa (centromere protein A)
- Cenpo (centromere protein O)
- Cenpp (centromere protein P)
- Cenpi (centromere protein I)
- Cenpe (centromere protein E)

GO term: kinetochore organization
A process that is carried out at the cellular level which results in the assembly, arrangement of constituent parts, or disassembly of the kinetochore, a multisubunit complex that is located at the centromeric region of DNA and provides an attachment point for the spindle microtubules.
Identifier: GO:0051383
Synonyms: kinetochore organisation
Parent terms: is a chromosome organization
Child terms with annotated genes: kinetochore assembly (25)
